GO term: nucleotide biosynthetic process
Species: Aspergillus nidulans FGSC A4
Database: Gene Ontology annotations
Description: The chemical reactions and pathways resulting in the formation of nucleotides, any nucleoside that is esterified with (ortho)phosphate or an oligophosphate at any hydroxyl group on the glycose moiety; may be mono-, di- or triphosphate; this definition includes cyclic-nucleotides (nucleoside cyclic phosphates).
Identifier: GO:0009165
Synonyms: nucleotide anabolism; nucleotide biosynthesis; nucleotide formation; nucleotide synthesis
Parent terms: is a nucleotide metabolic process; is a nucleoside phosphate biosynthetic process
Child terms with annotated genes: purine nucleotide biosynthetic process (60); pyrimidine nucleotide biosynthetic process (16); cyclic nucleotide biosynthetic process (1); ribonucleotide biosynthetic process (51); 2'-deoxyribonucleotide biosynthetic process (4); pyridine nucleotide biosynthetic process (14); nucleotide salvage (10); flavin adenine dinucleotide biosynthetic process (1)
Aspect: biological process
Evidence codes: IBA biological aspect of ancestor; IEA electronic annotation

Genes annotated directly (1):
- ANIA_01498 (putative bis(5'-nucleosyl)-tetraphosphatase): involved in, IBA

Genes annotated directly: involved in, IEA (4):
ANIA_01965, ANIA_03169, ANIA_04439, ANIA_06711

Further genes annotated to more specific terms (73):
adB ade1 ade13 adk1 ANIA_00252 ANIA_00259 ANIA_00271 ANIA_00490 ANIA_00495 ANIA_00591 ANIA_00919 ANIA_00943 ANIA_01271 ANIA_01523 ANIA_01745 ANIA_02272 ANIA_02315 ANIA_03431 ANIA_03626 ANIA_04464 ANIA_04739 ANIA_04927 ANIA_05884 ANIA_05909 ANIA_05999
ANIA_06287 ANIA_06490 ANIA_06631 ANIA_06824 ANIA_06993 ANIA_07028 ANIA_07502 ANIA_07666 ANIA_08121 ANIA_08203 ANIA_08213 ANIA_08837 ANIA_08872 ANIA_09083 ANIA_09116 ANIA_10032 ANIA_10047 ANIA_10131 ANIA_10188 ANIA_10476 ANIA_10626 ANIA_10753 ANIA_10837 ANIA_11124 ANIA_11238
ANIA_11303 ANIA_11444 ANIA_11499 ANIA_11543 ANIA_11565 ANID_20004 ANID_20010 ANID_20017 atp4 atp8 atp9 BNA1 bna4 bna5-1 bna5-2 cpa-1 cyaA fmn1 gua1 pyrABCN pyrG swoH ura6
